GO term: lysosome
Species: Xenopus laevis
Database: Gene Ontology annotations
Description: A small lytic vacuole that has cell cycle-independent morphology found in most animal cells and that contains a variety of hydrolases, most of which have their maximal activities in the pH range 5-6. The contained enzymes display latency if properly isolated. About 40 different lysosomal hydrolases are known and lysosomes have a great variety of morphologies and functions.
Identifier: GO:0005764
Parent terms: is a lytic vacuole
Child terms with annotated genes: lysosomal membrane (175); secondary lysosome (5); endolysosome (2); lysosomal lumen (11); cytolytic granule (4)
Aspect: cellular component
Evidence codes: IEA electronic annotation; ISS sequence or structural similarity

Genes annotated directly (2):
- mapkap1.L (MAPK associated protein 1 L homeolog): is active in, ISS
- rnf152.L (ring finger protein 152 L homeolog): located in, IEA; ISS

Genes annotated directly: located in, IEA (98):
- abca5.L (ATP binding cassette subfamily A member 5 L homeolog)
- ada.S (adenosine deaminase S homeolog)
- ank3.L (ankyrin 3, node of Ranvier (ankyrin G) L homeolog)
- arrdc3.L (arrestin domain containing 3 L homeolog)
- arrdc3.S (arrestin domain containing 3 S homeolog)
- arsa.2.L (arylsulfatase A, gene 2 L homeolog)
- arsa.S (arylsulfatase A, gene 1 S homeolog)
- arsg.L (arylsulfatase G L homeolog)
- asah1.L (N-acylsphingosine amidohydrolase (acid ceramidase) 1 L homeolog)
- bace1.L (beta-site APP-cleaving enzyme 1 L homeolog)
- bace1.S (beta-site APP-cleaving enzyme 1 S homeolog)
- chid1.L (chitinase domain containing 1 L homeolog)
- cln5.L (CLN5, intracellular trafficking protein L homeolog)
- ctbs.L (chitobiase L homeolog)
- ctbs.S (chitobiase S homeolog)
- ctsd.S (cathepsin D S homeolog)
- ctso.L (cathepsin O L homeolog)
- dnase2.L (deoxyribonuclease II, lysosomal L homeolog)
- fnbp1.L (formin binding protein 1 L homeolog)
- fuca1.L (alpha-L-fucosidase 1 L homeolog)
- fuca1.S (alpha-L-fucosidase 1 S homeolog)
- galc.L (galactosylceramidase L homeolog)
- galns.L (galactosamine (N-acetyl)-6-sulfatase L homeolog)
- gla.S (galactosidase alpha S homeolog)
- glb1l.L (galactosidase beta 1 like L homeolog)
- gns.L (glucosamine (N-acetyl)-6-sulfatase L homeolog)
- gns.S (glucosamine (N-acetyl)-6-sulfatase S homeolog)
- gusb.L (glucuronidase beta L homeolog)
- gusb.S (glucuronidase beta S homeolog)
- has2.L (hyaluronan synthase 2 L homeolog)
- has2.S (hyaluronan synthase 2 S homeolog)
- hexb.L (hexosaminidase B (beta polypeptide) L homeolog)
- ids.L (iduronate 2-sulfatase L homeolog)
- ifi30.L (interferon, gamma-inducible protein 30 L homeolog)
- ifi30.S (interferon, gamma-inducible protein 30 S homeolog)
- kcmf1.L (potassium channel modulatory factor 1 L homeolog)
- klhl22.L (kelch like family member 22 L homeolog)
- klhl22.S (kelch like family member 22 S homeolog)
- lamp1.L (lysosomal-associated membrane protein 1 L homeolog)
- lamp1.S (lysosomal-associated membrane protein 1 S homeolog)
- lamp2.L (lysosomal-associated membrane protein 2 L homeolog)
- lamp2.S (lysosomal-associated membrane protein 2 S homeolog)
- lamtor4.S (late endosomal/lysosomal adaptor, MAPK and MTOR activator 4 S homeolog)
- ldlr.L (low density lipoprotein receptor L homeolog)
- manba.L (mannosidase, beta A, lysosomal L homeolog)
- mcrs1.L (microspherule protein 1 L homeolog)
- mcrs1.S (microspherule protein 1 S homeolog)
- meak7.L (MTOR associated protein, eak-7 homolog L homeolog)
- MGC75872.S (uncharacterized protein MGC75872 S homeolog)
- naaa.L (N-acylethanolamine acid amidase L homeolog)
- naaal.L (Putative ortholog of asahl protein, 1 of 2 L homeolog)
- naga.L (N-acetylgalactosaminidase, alpha- L homeolog)
- naga.S (N-acetylgalactosaminidase, alpha- S homeolog)
- nbr1.L (neighbor of BRCA1 gene 1 L homeolog)
- nbr1.S (neighbor of BRCA1 gene 1 S homeolog)
- nprl3.L (NPR3-like, GATOR1 complex subunit L homeolog)
- pcsk9.L (proprotein convertase subtilisin/kexin type 9 L homeolog)
- pcsk9.S (proprotein convertase subtilisin/kexin type 9 S homeolog)
- pcyox1.L (prenylcysteine oxidase 1 L homeolog)
- pip4k2a.L (phosphatidylinositol-5-phosphate 4-kinase, type II, alpha L homeolog)
- pip4k2a.S (phosphatidylinositol-5-phosphate 4-kinase S homeolog, type II, alpha)
- plekhf1.S (pleckstrin homology and FYVE domain containing 1 S homeolog)
- ppt1.L (palmitoyl-protein thioesterase 1 L homeolog)
- ppt1.S (palmitoyl-protein thioesterase 1 S homeolog)
- ppt2.L (palmitoyl-protein thioesterase 2 L homeolog)
- ppt2l.L (palmitoyl-protein thioesterase 2 like L homeolog)
- prcp.L (prolylcarboxypeptidase L homeolog)
- prcp.S (prolylcarboxypeptidase S homeolog)
- psap.L (prosaposin (variant Gaucher disease and variant metachromatic leukodystrophy) L homeolog)
- psap.S (prosaposin (variant Gaucher disease and variant metachromatic leukodystrophy) S homeolog)
- rab7b.L (RAB7B, member RAS oncogene family L homeolog)
- rab7b.S (RAB7B, member RAS oncogene family S homeolog)
- rb1cc1.L (RB1 inducible coiled-coil 1 L homeolog)
- rb1cc1.S (RB1 inducible coiled-coil 1 S homeolog)
- rptor.L (regulatory associated protein of MTOR, complex 1 L homeolog)
- rraga.L (Ras-related GTP binding A L homeolog)
- rraga.S (Ras-related GTP binding A S homeolog)
- rragc.S (Ras related GTP binding C S homeolog)
- rragd.L (Ras related GTP binding D L homeolog)
- rragd.S (Ras related GTP binding D S homeolog)
- scarb2.L (scavenger receptor class B member 2 L homeolog)
- scarb2.S (scavenger receptor class B member 2 S homeolog)
- sftpb.L (surfactant, pulmonary-associated protein B L homeolog)
- slc48a1.L (solute carrier family 48 (heme transporter), member 1 L homeolog)
- slc48a1.S (solute carrier family 48 (heme transporter), member 1 S homeolog)
- smpd1.L (sphingomyelin phosphodiesterase 1 L homeolog)
- snx16.L (sorting nexin 16 L homeolog)
- snx16.S (sorting nexin 16 S homeolog)
- sqstm1.L (sequestosome 1 L homeolog)
- tpp1.L (tripeptidyl peptidase I L homeolog)
- uvrag.L (UV radiation resistance associated L homeolog)
- uvrag.S (UV radiation resistance associated S homeolog)
- vps41.S (VPS41, HOPS complex subunit S homeolog)
- wdr45b.L (WD repeat domain 45B L homeolog)
- znrf1.L (zinc and ring finger 1, E3 ubiquitin protein ligase L homeolog)
- znrf1.S (zinc and ring finger 1, E3 ubiquitin protein ligase S homeolog)
- znrf2.L (zinc and ring finger 2, E3 ubiquitin protein ligase L homeolog)
- znrf2.S (zinc and ring finger 2, E3 ubiquitin protein ligase S homeolog)

Genes annotated directly: located in, ISS; IEA (4):
- arsk.L (arylsulfatase family member K L homeolog)
- wdr45b.S (WD repeat domain 45B S homeolog)
- lamtor5.S (late endosomal/lysosomal adaptor, MAPK and MTOR activator 5 S homeolog)
- cpq.L (carboxypeptidase Q L homeolog)

Genes annotated directly: located in, ISS (8):
- cxcr4.L (C-X-C motif chemokine receptor 4 L homeolog)
- cxcr4.S (C-X-C motif chemokine receptor 4 S homeolog)
- glmp.L (glycosylated lysosomal membrane protein L homeolog)
- glmp.S (glycosylated lysosomal membrane protein S homeolog)
- lamtor1.S (late endosomal/lysosomal adaptor, MAPK and MTOR activator 1 S homeolog)
- marchf3.S (membrane associated ring-CH-type finger 3 S homeolog)
- marchf8.L (membrane associated ring-CH-type finger 8 L homeolog)
- rnf152.S (ring finger protein 152 S homeolog)

Further genes annotated to more specific terms (166):
marchf8.S, rheb.L, tspan1.L, sar1b.L, lamtor2.L, tmem9b.L, gpr137c.L, kics2.S, rnaset2.L, wdr24.L, abhd6.S, lamtor3l.L, rnf13.S, vopp1.S, slc17a5.L, bri3.L, ap5m1.L, rheb.S, slc30a4.S, atp13a2.L, vps33a.S, mapkap1.S, cd63.S, lamtor3.L, tmem106b.L,
dram1.L, mfsd8.L, tsc2.L, tpcn1.L, plekhm1.S, tmem106b.S, tpcn2.L, seh1l.S, slc39a14.L, m6pr.L, vamp7.S, sec13.L, spag9.S, sar1a.S, pld3.S, pld3.L, lrrc8c.L, slc66a1l.S, spns1.S, rab7a.S, gpr143.L, flcn.S, acp2.S, kcnk6.L, tial1.L,
neu1.L, tm6sf1.L, rab30.L, arl8b.L, clcn3.L, cdip1.L, slc30a2.L, gba1.L, seh1l.L, tspan1.S, cd63.L, rab12.L, abcb9.L, rab30.S, tmem59.S, fnip2.L, mtor.L, lrrc8d.S, tab2.L, vps16.S, sec13.S, gpr137c.S, rnf13.L, slc17a9.S, slc37a3.L,
pip4p2.S, fnip2.S, faslg.L, slc17a5.S, cln3.L, pip4p2.L, lrrc8d.L, spns1.L, slc46a3.L, sort1.S, tmem192.L, slc30a2.S, tmem9b.S, litafd.L, litaf.L, nsg1.S, sar1a.L, slc49a4.S, laptm4b.L, slc49a4.L, plekhm2.S, trim23.L, slc11a1.L, rab39b.L, laptm4b.S,
gpr143.S, clcn3.S, pip4p1.S, ncoa4.S, slc38a7.L, vps33b.L, slc12a9.L, abhd6.L, gpr137b.L, lrrc8a.S, p2rx4.L, rab12.S, borcs7.S, tbc1d7.L, vps18.S, slc11a2.L, tmem45b.S, abca2.L, abcb6.L, lrrc8a.L, kics2.L, lamtor2.S, trim23.S, atp6ap2.S, slc38a9.S,
pip4p1.L, atp6ap2.L, slc38a9.L, slc30a4.L, arl10b.L, litaf.S, tmem59.L, slc66a1l.L, sppl2b.S, syt7.L, vamp7.L, kcnk6.S, rab39b.S, epdr1.L, tab2.S, borcs8.S, ctns.L, rab7a.L, slc15a4.S, slc30a3.L, kxd1.L, nsg1.L, lmbrd1.L, borcs5.L, slc15a4.L,
marchf2.S, mfsd1.L, fnip1.S, tial1.S, slc2a6.L, faslg.S, litafd.S, lrrc8e.L, rnf167.S, vopp1.L, rnf167.L, slc39a14.S, slc17a9.L, slc36a4.L, vps33a.L, arl8b.S
